Gene list: RPL4
Species: Homo sapiens
Database: Enrichr library huMAP
Set type: proteins that physically interact with the named protein or belong to its complex
Resource: http://proteincomplexes.org/

Genes (96):
- ATP5F1A (ATP synthase F1 subunit alpha)
- BTF3 (basic transcription factor 3)
- CALR (calreticulin)
- EBNA1BP2 (EBNA1 binding protein 2)
- EEF1A1 (eukaryotic translation elongation factor 1 alpha 1)
- EEF1G (eukaryotic translation elongation factor 1 gamma)
- EEF2 (eukaryotic translation elongation factor 2)
- EIF2S1 (eukaryotic translation initiation factor 2 subunit alpha)
- EIF3B (eukaryotic translation initiation factor 3 subunit B)
- FAU (FAU ubiquitin like and ribosomal protein S30 fusion)
- G3BP1 (G3BP stress granule assembly factor 1)
- G3BP2 (G3BP stress granule assembly factor 2)
- HNRNPC (heterogeneous nuclear ribonucleoprotein C)
- HNRNPU (heterogeneous nuclear ribonucleoprotein U)
- HSP90AB1 (heat shock protein 90 alpha family class B member 1)
- IGF2BP1 (insulin like growth factor 2 mRNA binding protein 1)
- MTHFD1 (methylenetetrahydrofolate dehydrogenase, cyclohydrolase and formyltetrahydrofolate synthetase 1)
- MTHFD1L (methylenetetrahydrofolate dehydrogenase (NADP+ dependent) 1 like)
- NAP1L1 (nucleosome assembly protein 1 like 1)
- NAP1L4 (nucleosome assembly protein 1 like 4)
- NAT10 (N-acetyltransferase 10)
- NOLC1 (nucleolar and coiled-body phosphoprotein 1)
- NPM1 (nucleophosmin 1)
- NSUN2 (NOP2/Sun RNA methyltransferase 2)
- PABPC1 (poly(A) binding protein cytoplasmic 1)
- PES1 (pescadillo ribosomal biogenesis factor 1)
- RACK1 (receptor for activated C kinase 1)
- RBM34 (RNA binding motif protein 34)
- RIOX2 (ribosomal oxygenase 2)
- RPF2 (ribosome production factor 2 homolog)
- RPL10 (ribosomal protein L10)
- RPL10A (ribosomal protein L10a)
- RPL11 (ribosomal protein L11)
- RPL12 (ribosomal protein L12)
- RPL13 (ribosomal protein L13)
- RPL14 (ribosomal protein L14)
- RPL15 (ribosomal protein L15)
- RPL18 (ribosomal protein L18)
- RPL18A (ribosomal protein L18a)
- RPL21 (ribosomal protein L21)
- RPL22 (ribosomal protein L22)
- RPL23 (ribosomal protein L23)
- RPL23A (ribosomal protein L23a)
- RPL24 (ribosomal protein L24)
- RPL26 (ribosomal protein L26)
- RPL26L1 (ribosomal protein L26 like 1)
- RPL27 (ribosomal protein L27)
- RPL27A (ribosomal protein L27a)
- RPL29 (ribosomal protein L29)
- RPL3 (ribosomal protein L3)
- RPL30 (ribosomal protein L30)
- RPL31 (ribosomal protein L31)
- RPL34 (ribosomal protein L34)
- RPL35 (ribosomal protein L35)
- RPL35A (ribosomal protein L35a)
- RPL36 (ribosomal protein L36)
- RPL36AL (ribosomal protein L36a like)
- RPL37A (ribosomal protein L37a)
- RPL39 (ribosomal protein L39)
- RPL3L (ribosomal protein L3 like)
- RPL6 (ribosomal protein L6)
- RPL7 (ribosomal protein L7)
- RPL7A (ribosomal protein L7a)
- RPL9 (ribosomal protein L9)
- RPLP0 (ribosomal protein lateral stalk subunit P0)
- RPLP2 (ribosomal protein lateral stalk subunit P2)
- RPS11 (ribosomal protein S11)
- RPS12 (ribosomal protein S12)
- RPS13 (ribosomal protein S13)
- RPS14 (ribosomal protein S14)
- RPS15 (ribosomal protein S15)
- RPS15A (ribosomal protein S15a)
- RPS19 (ribosomal protein S19)
- RPS20 (ribosomal protein S20)
- RPS23 (ribosomal protein S23)
- RPS25 (ribosomal protein S25)
- RPS27 (ribosomal protein S27)
- RPS27A (ribosomal protein S27a)
- RPS3 (ribosomal protein S3)
- RPS3A (ribosomal protein S3A)
- RPS4X (ribosomal protein S4 X-linked)
- RPS5 (ribosomal protein S5)
- RPS7 (ribosomal protein S7)
- RPS8 (ribosomal protein S8)
- RPS9 (ribosomal protein S9)
- RPSA (ribosomal protein SA)
- RRBP1 (ribosome binding protein 1)
- SLC25A5 (solute carrier family 25 member 5)
- SLC25A6 (solute carrier family 25 member 6)
- SND1 (staphylococcal nuclease and tudor domain containing 1)
- SRP14 (signal recognition particle 14)
- TSR1 (TSR1 ribosome maturation factor)
- TUFM (Tu translation elongation factor, mitochondrial)
- UBA52 (ubiquitin A-52 residue ribosomal protein fusion product 1)
- YBX1 (Y-box binding protein 1)
- ZNF622 (zinc finger protein 622)
